Organism: Drosophila melanogaster
Source: Alliance of Genome Resources curated wild-type expression

Genes expressed here (1):
- dsx (doublesex): (adult stage, in situ reporter) PMID:20454565

Structure: terminal epithelial cell of testis
Epithelial cell of the terminal epithelium of the testis. These cells engulf the head cyst cell of a spermatid cyst during coiling, so anchoring the head of the coiling spermatid. These cells also phagocytose the waste bags and cyst cells left over at the end of spermatogenesis.
Identifier: FBbt:00057014
Parent terms: is a testis sheath epithelial cell; part of terminal epithelium of testis
